Organism: Homo sapiens
Source: Enrichr library Rare Diseases AutoRIF Gene Lists
Set type: genes associated with a disease
Resource: https://amp.pharm.mssm.edu/geneshot/

Genes (24):
- ADM (adrenomedullin)
- ANTXR2 (ANTXR cell adhesion molecule 2)
- CAMK4 (calcium/calmodulin dependent protein kinase IV)
- CCN1 (cellular communication network factor 1)
- CCN2 (cellular communication network factor 2)
- CSF3R (colony stimulating factor 3 receptor)
- FAM20A (FAM20A golgi associated secretory pathway pseudokinase)
- GAL (galanin and GMAP prepropeptide)
- HGF (hepatocyte growth factor)
- KCNH1 (potassium voltage-gated channel subfamily H member 1)
- MAL (mal, T cell differentiation protein (MAL blood group))
- MYC (MYC proto-oncogene, bHLH transcription factor)
- PCNA (proliferating cell nuclear antigen)
- RASA1 (RAS p21 protein activator 1)
- SCD (stearoyl-CoA desaturase)
- SERPINH1 (serpin family H member 1)
- SMAD2 (SMAD family member 2)
- SMAD7 (SMAD family member 7)
- SOS1 (SOS Ras/Rac guanine nucleotide exchange factor 1)
- SOS2 (SOS Ras/Rho guanine nucleotide exchange factor 2)
- SRD5A2 (steroid 5 alpha-reductase 2)
- SRI (sorcin)
- TGFB1 (transforming growth factor beta 1)
- TNF (tumor necrosis factor)

Set: Gingival fibromatosis 4
